Syndromic sensorineural deafness due to combined oxidative phosphorylation defect
Homo sapiens, Orphanet rare diseases and associated genes

A rare mitochondrial disease characterized by a variable phenotype comprising congenital sensorineural deafness, intermittent or persistent hypoglycemia, and hepatic and renal dysfunction potentially progressing to organ failure. Serum lactate levels are variably increased, deficiency of mitochondrial respiratory chain complexes I, III, and IV is observed in the liver and in fibroblasts.

Identifier: ORPHA:457223
Parent terms: is a Rare syndromic genetic deafness; is a Mitochondrial disorder due to a defect in mitochondrial protein synthesis

Associated genes (1):
- MRPS7 (mitochondrial ribosomal protein S7): disease-causing germline mutation(s), PMID:25556185
